# Endothelial cell, Fetal kidney

Organism: Homo sapiens
Source: CellMarker 2.0
Tissue: Fetal kidney
Condition: normal

Marker genes (11):
- AQP1 (aquaporin 1 (Colton blood group)): experiment (PMID 30093597)
- ECSCR (endothelial cell surface expressed chemotaxis and apoptosis regulator): experiment (PMID 30789893)
- EGFL7 (EGF like domain multiple 7): experiment (PMID 30789893)
- ICAM2 (intercellular adhesion molecule 2): experiment (PMID 30789893)
- KDR (kinase insert domain receptor): experiment (PMID 30093597, 30789893)
- PECAM1 (platelet and endothelial cell adhesion molecule 1): experiment (PMID 30093597)
- PLVAP (plasmalemma vesicle associated protein): experiment (PMID 30093597)
- RAMP2 (receptor activity modifying protein 2): experiment (PMID 30789893)
- SEMA3G (semaphorin 3G): experiment (PMID 30093597)
- SLC14A1 (solute carrier family 14 member 1 (Kidd blood group)): experiment (PMID 30093597)
- TEK (TEK receptor tyrosine kinase): experiment (PMID 30789893)

Cell Ontology: CL:0000115
Papers: Single-cell transcriptomes from human kidneys reveal the cellular identity of renal tumors. Science (New York, N.Y.) 2018 (PMID 30093597) | Single-cell transcriptomics reveals gene expression dynamics of human fetal kidney development. PLoS biology 2019 (PMID 30789893)
